Organism: Homo sapiens
Source: Harmonizome dataset CCLE Cell Line Gene CNV Profiles
Set type: cell line
Association: gene-cell line associations by copy number variation of gene across cell lines
Measurement: copy number variation by microarray

High copy number (54):
- CATSPERE (catsper channel auxiliary subunit epsilon)
- PARD3B (par-3 family cell polarity regulator beta)
- ZRANB2-DT (ZRANB2 divergent transcript)
- CCKBR (cholecystokinin B receptor)
- PAX5 (paired box 5)
- LINC00960 (long independently transcribed non-coding RNA 960)
- FRG2C (FSHD region gene 2 family member C)
- MEF2C (myocyte enhancer factor 2C)
- CADM2 (cell adhesion molecule 2)
- DENND2D (DENN domain containing 2D)
- CHI3L2 (chitinase 3 like 2)
- CIMAP3 (ciliary microtubule associated protein 3)
- PGBP (pepsinogen B, pseudogene)
- OVGP1 (oviductal glycoprotein 1)
- RNF103-CHMP3 (RNF103-CHMP3 readthrough)
- RMND5A (required for meiotic nuclear division 5 homolog A)
- ARHGEF35 (Rho guanine nucleotide exchange factor 35)
- MITF (melanocyte inducing transcription factor)
- CHIAP2 (chitinase, acidic pseudogene 2)
- CHIA (chitinase acidic)
- CCZ1B (CCZ1B vacuolar protein trafficking and biogenesis associated)
- LMBRD1 (LMBR1 domain containing 1)
- ZFP14 (ZFP14 zinc finger protein)
- LINC01193 (long independently transcribed non-coding RNA 1193)
- GPR39 (G protein-coupled receptor 39)
- NF1P2 (neurofibromin 1 pseudogene 2)
- ADPRHL1 (ADP-ribosylhydrolase like 1)
- THSD7B (thrombospondin type 1 domain containing 7B)
- RNF216 (ring finger protein 216)
- MAGI3 (membrane associated guanylate kinase, WW and PDZ domain containing 3)
- TSHB (thyroid stimulating hormone subunit beta)
- LOC729911
- TSPAN2 (tetraspanin 2)
- SVIL (supervillin)
- ARHGEF5 (Rho guanine nucleotide exchange factor 5)
- NGF (nerve growth factor)
- SYT6 (synaptotagmin 6)
- PHTF1 (putative homeodomain transcription factor 1)
- SIKE1 (suppressor of IKBKE 1)
- TRIM33 (tripartite motif containing 33)
- NHLH2 (nescient helix-loop-helix 2)
- CASQ2 (calsequestrin 2)
- VANGL1 (VANGL planar cell polarity protein 1)
- DCLRE1B (DNA cross-link repair 1B)
- HIPK1 (homeodomain interacting protein kinase 1)
- OLFML3 (olfactomedin like 3)
- AP4B1 (adaptor related protein complex 4 subunit beta 1)
- BCL2L15 (BCL2 like 15)
- RSBN1 (round spermatid basic protein 1)
- AP4B1-AS1 (AP4B1 antisense RNA 1)
- PTPN22 (protein tyrosine phosphatase non-receptor type 22)
- SYCP1 (synaptonemal complex protein 1)
- NRAS (NRAS proto-oncogene, GTPase)
- CSDE1 (cold shock domain containing E1)

Low copy number (307):
TTLL11, CYP4F8, NR4A3, SPATA31C2, SEC61B, MIR4478, ALG2, ZSWIM5, INVS, TRIP12, ARMC3, CLASP1, BEND7, LINC01107, AGRN, RNF223, C1orf159, PRAMEF1, EFR3A, SIAH2, ERICH6, WWTR1-AS1, TM4SF4, TM4SF18, TM4SF1,
LOC646903, PFN2, SERP1, TSC22D2, EIF2A, ANKUB1, COMMD2, AGTR1, HLTF-AS1, HPS3, HLTF, GYG1, CP, PLSCR2, PLSCR4, GPR171, MIR548AQ, CLRN1-AS1, ASB1, COL6A3, NSD1, PRLH, RAB17, PLOD2, HES6,
SCLY, ESPNL, LOC643387, LOC151174, PER2, CLRN1, WWTR1, RNF13, CPA3, ZIC4, ZIC1, PLSCR5, GPR87, IFT54, DNER, FLJ43879, TWIST2, RBM44, PDZD2, ZNF623, P2RY14, KLHL30, ILKAP, P2RY13, IQCE,
MIR4440, CPB1, P2RY12, PLSCR1, RAMP1, GFUS, UBE2F, MED12L, UBE2F-SCLY, MLPH, LOC439994, PID1, NEDD4L, CDH18, PCDHA11, GUCA2B, PRAMEF4, PRAMEF10, SYN2, GUCA2A, LOC286094, LEPROT, LRRFIP1, MIR4254, SPRNP1,
COL16A1, LEPR, PCDHA10, FOXJ3, SPOCD1, SYCE1, ADGRB2, HNRNPCL2, PCDHA9, PCDHA8, PCDHA3, PCDHA2, PCDHA1, PCDHA5, PCDHA4, PCDHA6, PCDHA7, MACF1, ZNF521, SPATA31A1, TENM2, C1orf146, BTBD8, EPHX4, LOC649352,
KHDRBS1, IFI44, PIGK, TTLL7, HSP90B3P, CDC7, SELENOT, DNAJB4, GIPC2, ZNF326, GEMIN8P4, LRRC8C-DT, LRRC8B, LRRC8C, IFI44L, ZZZ3, RPAP2, GBP1P1, FLJ31662, CNN3, ABCD3, FUBP1, NEXN, GBP7, GTF2B,
ELAVL2, CAD, USP33, GLMN, RWDD3, ARHGAP29, BARHL2, LOC729970, TLCD4, F3, ZNF644, GBP1, GBP2, GBP5, RBMXL1, PKN2, EEIG2, MIR760, GCLM, RNU5E-1, RNU5D-1, HFM1, LOC100129046, ST6GALNAC5, BRDT,
NUTM2A-AS1, PTBP2, GBP6, H3-5, DNTTIP2, RESF1, GBP4, LOC100631378, KYAT3, MIR2682, MIR137, SPATA6, FNBP1L, PTGFR, ADGRL4, SLC35A3, MIR5698, VAV3-AS1, MIGA1, VCAM1, LRRC8D, PLPPR4, PRMT6, AJAP1, YARS2,
MIR137HG, SLC71A1, DR1, SLC44A3, MIR553, DPYD-AS1, LRRC39, TRMT13, GPR88, LINC01349, LOC388692, NUDT4B, LOC100131564, PKP2, DMBT1, EXTL2, LOC729987, MGC27382, ASB17, LHX8, PLPPR5, ACADM, RTCA, RNPC3, DBT,
KCNQ3, SYT10, ALG10, RHEBL1, CCZ1, TMED5, CCDC18, SNORD21, SNORA66, RPL5, IPO8, MSH4, SNORD45A, SNORD45C, FRRS1, KCNH3, MCRS1, FAM186B, SMARCD1, ASIC1, GPD1, SPATS2, LOC100335030, TUBA1C, LOC283332,
AQP2, PRPH, AQP5, AQP6, RACGAP1, DNAJC22, BCDIN3D, BCDIN3D-AS1, C1QL4, TROAP, TUBA1A, HIVEP3, PALMD, ACTG1P4, DPH5, AMY2B, RABGGTB, SNORD45B, LINC00941, CDC14A, SLC30A7, DNAJA1P5, SNX7, RND1, PRKAG1,
KMT2D, WNT10B, DDN, CCNT1, SNORA2B, DDX23, CACNB3, DNM1L, MIR4701, ADCY6, SPMIP11, DENND5B-AS1, FLJ13224, SINHCAF, MTF2, DHH, EVI5, FMNL3, PRPF40B, LIMA1, MIR1293, COX14, CERS5, TMPRSS12, AMN1,
CSRNP2, S1PR1, TMBIM6, TUBA1B, LMBR1L, PRAMEF11, DIPK1A

Gene set: WM2664
Homo sapiens (human) skin melanoma cell line. The WM-266-4 cell line was derived from a metastatic site of a malignant melanoma from a 58 year old female organism. (BRENDA Tissue and Enzyme Source Ontology, BTO_0001595)
